single-organism nuclear import
Homo sapiens, Harmonizome dataset GO Biological Process Annotations 2015

A nuclear import which involves only one organism. (Gene Ontology, GO_1902593)

Link: http://amigo.geneontology.org/amigo/term/GO:1902593
Set type: biological process

Genes (69):
F2R, NUP214, PPP3CA, TRPS1, KPNA3, EGF, SNUPN, RANBP2, HIKESHI, NUP155, PPP1R10, KPNA7, KPNA5, TNPO3, TXNIP, ZFYVE9, NUP93, RPL23, FGF9, JUN, IPO5, MAPK1, PRICKLE1, JAK2, TMCO6,
KPNA1, TSC2, PTTG1IP, AGT, KPNA2, SIX2, TCF7L2, PDIA3, FYB1, RERE, HTT, RANBP17, DAG1, HES1, NCKIPSD, TGFB3, MCM3AP, PIK3R1, DRD1, KPNB1, CFL1, KPNA4, JAK3, STAT3, IPO9,
IPO7, ING1, SPRN, CBLB, KPNA6, TGFB2, SYK, TOB1, IPO13, PHIP, LMNA, PML, RAN, SPTBN1, TPR, IPO11, NOP58, RPAIN, TGFB1
